Compounds and their targets, Probes & Drugs
Organism: Homo sapiens

compound 17 [PMID: 24257095]: C3AR1 (agonist; biochemical pActivity 8.1; cellular pActivity 8.05)
WWGKKYRASKLGLAR: C3AR1 (agonist; biochemical pActivity 8.7; cellular pActivity 5.9)
PMID25259874C4: C3AR1 (antagonist; biochemical pActivity 5.89; cellular pActivity 7.6)
SB290157: C3AR1 (antagonist; biochemical pActivity 7.6; cellular pActivity 6.27)
BM213: C3AR1 (cellular pActivity 4.26); C5AR1 (cellular pActivity 7.23)
SQ007-5: C3AR1 (partial agonist; biochemical pActivity 6.65)
zilucoplan: C5 (inhibitor)
PD133084: C5AR1
DF3966A: C5AR1 (antagonist)
RPR121154: C5AR1 (antagonist; biochemical pActivity 6.1)
DF3016A: C5AR1 (antagonist; biochemical pActivity 7.3)
PMX-205: C5AR1 (antagonist; biochemical pActivity 7.51)
NDT9520492: C5AR1 (antagonist; biochemical pActivity 7.5; cellular pActivity 7.82)
ACT-1014-6470: C5AR1 (antagonist; biochemical pActivity 7.96)
DF2593A: C5AR1 (antagonist; biochemical pActivity 8.3)
avacopan: C5AR1 (antagonist; biochemical pActivity 9.7; cellular pActivity 9.85; drug target)
CHEMBL1170026: C5AR1 (biochemical pActivity 5.7); C3AR1 (biochemical pActivity 7.9; cellular pActivity 6.9)
PD128452: C5AR1 (biochemical pActivity 8.55)
CP-289: C5AR1 (cellular pActivity 6.0)
CP-447697: C5AR1 (cellular pActivity 7.51)
NDT 9513727: C5AR1 (inverse agonist; biochemical pActivity 7.94)
C5aR2 agonist P32: C5AR2 (cellular pActivity 5.23)
PD016118: CA1 (biochemical pActivity 4.02); CA12 (biochemical pActivity 5.2); CA9 (biochemical pActivity 6.39)
PD180191: CA1 (biochemical pActivity 4.2); CA2 (biochemical pActivity 6.38)
Pseudothymine: CA1 (biochemical pActivity 4.24)
PD181399: CA1 (biochemical pActivity 4.25); CA2 (biochemical pActivity 5.9)
Trenbolone: CA1 (biochemical pActivity 4.26)
Hydroxymethyl Uracil: CA1 (biochemical pActivity 4.3)
PD180056: CA1 (biochemical pActivity 4.32); CA2 (biochemical pActivity 6.58); CA9 (biochemical pActivity 6.76)
Ethylsulfamate ester: CA1 (biochemical pActivity 4.42); CA2 (biochemical pActivity 5.26)
PD182271: CA1 (biochemical pActivity 4.6); CA2 (biochemical pActivity 6.85); CA12 (biochemical pActivity 7.43)
PD180482: CA1 (biochemical pActivity 4.61); CA9 (biochemical pActivity 6.26); CA2 (biochemical pActivity 6.47)
SODIUM SULFAMATE: CA1 (biochemical pActivity 4.68); CA4 (biochemical pActivity 6.03); CA15 (cellular pActivity 4.01)
BUTENOLIDE: CA1 (biochemical pActivity 4.87); CA9 (biochemical pActivity 5.36)
PD217237: CA1 (biochemical pActivity 4.89); CA2 (biochemical pActivity 6.92); CYNT (biochemical pActivity 7.22)
STYRYLBORONIC ACID: CA1 (biochemical pActivity 4.9)
PD182279: CA1 (biochemical pActivity 4.92)
PD181956: CA1 (biochemical pActivity 4.97); CA2 (biochemical pActivity 5.4)
PD127838: CA1 (biochemical pActivity 4.97); CA2 (biochemical pActivity 6.68); CYNT (biochemical pActivity 6.5)
Tetrahydro-2H-pyran-2-one: CA1 (biochemical pActivity 5.02); CA9 (biochemical pActivity 5.44)
